# mechanosensitive monoatomic ion channel activity

Organism: Canis lupus familiaris
Source: Gene Ontology annotations
Aspect: molecular function
Evidence codes: IBA biological aspect of ancestor; IEA electronic annotation

Enables the transmembrane transfer of an monoatomic ion by a channel that opens in response to a mechanical stress.

Genes annotated directly (3):
- PIEZO2 (piezo type mechanosensitive ion channel component 2): enables, IEA
- TMC1 (transmembrane channel like 1): contributes to, IEA | enables, IBA; IEA
- PIEZO1 (piezo type mechanosensitive ion channel component 1): enables, IEA

Genes annotated directly: enables, IBA; IEA (7):
- TMC2 (transmembrane channel like 2)
- TMC3 (transmembrane channel like 3)
- TMC4 (transmembrane channel like 4)
- TMC5 (transmembrane channel like 5)
- TMC6 (transmembrane channel like 6)
- TMC7 (transmembrane channel like 7)
- TMC8 (transmembrane channel like 8)

Further genes annotated to more specific terms (6):
NALF1, NALF2, TMEM150C, TRPV4, KCNK4, KCNK10

Identifier: GO:0008381
Synonyms: mechanically gated channel activity; mechanically-gated channel activity; mechanically-gated ion channel activity
Parent terms: is a monoatomic ion channel activity; is a gated channel activity
Child terms with annotated genes: mechanosensitive monoatomic cation channel activity (7)
